regulation of systemic arterial blood pressure by atrial natriuretic peptide
Gallus gallus, Gene Ontology annotations

The regulation of blood pressure mediated by the signaling molecule atrial natriuretic peptide.

Identifier: GO:0003050
Synonyms: blood pressure regulation by atrial natriuretic peptide
Parent terms: is a regulation of systemic arterial blood pressure by hormone
Aspect: biological process
Evidence codes: IEA electronic annotation

Genes annotated directly (1):
- CORIN (corin, serine peptidase): involved in, IEA
